Organism: Homo sapiens
Source: DoRothEA, low-confidence levels D and E
Confidence scale: A (highest, curated) to E (lowest, predicted from motifs or co-expression)

Confidence E, positive mode of regulation (802):
ZNF256, CEP152, PLA2G2F, CENPX, ELMOD2, FICD, COX15, PCDH1, ESPNL, CEP43, C10orf120, C2CD5, BRIP1, TMEM65, HIC2, DCAF8, SCMH1, USP28, ETFBKMT, FANCL, ETF1, CLDN12, WHR1, GLCE, CCDC141,
ZNF254, EMILIN1, RCBTB2, ARHGEF6, ZNF765, FAM185A, SLCO1C1, CD300LF, POC5, MYH7B, OGDH, ARHGAP12, CD47, SPEM2, ZNF486, POLG2, USP48, MFSD11, ERICH1, PGAP2, GLCCI1, SKP2, TRIM5, ERMP1, ARMC9,
NCAM2, IMMP1L, SMAD5, LMAN1, CCDC77, CORIN, IDI1, H2BC1, CEP135, SLC18B1, TBC1D9B, ALDH5A1, KRTAP1-5, ZMYM1, TRAPPC6B, MSANTD4, ZBED8, WWP1, PTCD3, TBCK, CEP70, ATXN7L3, IGFL3, CMTR2, SYMPK,
TEKTL1, OCM, FBXL4, MTA3, NPAS2, GUCA2B, MSH2, C5orf15, SRP9, GSDMB, OR51G2, DROSHA, AMN1, CMC1, PAK6, NDST2, ATOSA, SPATS2, NPHP1, CEBPZOS, CLNS1A, SPATA8, BTN3A3, ZBTB1, MAP3K9,
PPP1R42, ZNF441, OR2H2, TNFAIP2, SEC16A, HTR3B, RBL1, MYNN, KIAA0753, JAM3, CYP39A1, RCC2, ZNF260, TIAL1, TNRC6A, CARD18, GPRIN1, ZZZ3, PRMT9, MPL, AGFG1, C2CD2L, MGAT5B, CCDC125, RIOK1,
VPS50, PCSK1, KLHL24, KRTAP5-9, UGT2B10, FCRL3, ZMYM3, PCNX4, CHAC1, NUDT12, ARRDC4, ZNFX1, SERPINA7, MYO1B, RORA, TBC1D31, TMEM126B, ZNF280D, TTC14, NSMF, ARHGEF2, RDX, PARP8, PRKAB2, RFK,
MED21, GABRR1, GDPD1, HDHD2, ZDHHC21, SLC25A40, GALC, LOXHD1, EPHX4, OR2T6, OSGEP, SNRNP48, PAM, NAGPA, TOP3B, IMPA1, MBD1, CATSPERQ, ITGA7, ZFP36L1, PHYHIP, LIMK2, ZNF506, SIX5, SDR42E1,
FAM149B1, CD164, EXOC1, GABPA, LPCAT3, TNFSF11, CDC16, CEP44, IL12B, DMC1, NDUFAF6, TGDS, CNN2, RASA1, ATF3, FAM111A, TRIQK, NDUFB5, ATF7IP, PEX2, DCK, ATF2, ACYP1, CNEP1R1, ZNF518A,
GRIN2D, ZNF684, UBE3D, RPS3, RBM33, FAR1, ZHX1, TNXB, EYS, ZNF26, XCR1, DUSP19, MTIF3, PMS1, GAD1, FGFR1OP2, ZNF275, ABCB7, SCAI, NXPH4, RBM47, YJEFN3, ZFAND4, LPAR5, MAN2A2,
DCP2, ITGB1BP1, RGS7, OR13C2, ARHGAP8, OLFML1, PAPOLG, EPS8L1, CCDC148, ZMYM5, BET1, ZFYVE16, ZNF675, METTL15, PGGHG, NCR1, YLPM1, SANBR, SPAG7, RTP1, GBP3, IGSF21, ABHD10, CAPS2, THNSL1,
ZBED11, ADD3, C5orf34, B3GALT5, PON1, CASP8AP2, USP9Y, ERCC8, CTPS2, PRDX3, CSAG1, NTAQ1, ZBTB38, PFKFB2, CNGA4, SLC25A30, TTN, CENPC, PON3, LMBRD1, UCHL5, CEP20, ELF5, LYRM9, PI16,
SERINC5, WDR35, KIF24, COPS5, OCIAD1, CPEB3, TMPRSS4, ZNF615, SCOC, ARHGAP19, LRRC10B, NADK2, SNX13, ASF1A, UPB1, TMEM109, RNF170, MITD1, PTGR2, PCNP, HAUS3, RMI1, ZNF674, PRR14, ZNF445,
MRS2, CSTF2T, C20orf204, IL18RAP, FOXN3, UBA5, TET1, ABI2, IPO5, PIGX, OR51A4, BCL2L15, ADGRF4, PRR35, HLTF, LZTFL1, SBF2, LRP11, CEP162, NFIA, PLA2G4F, ATG4C, DDA1, EED, FPGT,
ARL6, PDE4B, CCDC62, CACNA1C, OR2J2, KRABD5, CCDC34, DEFB136, ZNF678, PNMA8A, ABCC1, JRKL, MBNL3, METTL4, MZT1, ZBTB41, ABCA7, ZNF737, NUDT8, POLB, BAG4, TMEM14A, NXT2, APOBEC3D, POLR3H,
FHL2, IGFBP4, IL13, GNPAT, ARL5C, DRAM2, ESR1, C4orf33, CARF, ZNF415, C9orf85, SPATA7, SPAAR, TMEM144, RPL6, NTPCR, AFF2, SLC35E3, KATNBL1, FAM186A, OSGEPL1, DPP10, ZNF780B, GSPT2, KAT2B,
KIF3A, VCL, CEP170, AMT, SPPL2C, CLDN14, CNOT12, MICU2, IQGAP1, SIRPB2, PRTFDC1, NUAK1, NAPEPLD, NT5C3A, FEZ2, RFC5, FCER1A, SPIN2A, ZNF827, TRPM3, TIA1, UPF2, WDR41, TEX13A, RBBP9,
ZNF483, LGI3, TREM1, SLC4A2, RWDD3, TMEM106B, MAT2B, MYBPC1, FMR1, MTM1, COMMD10, TCEANC, B3GALNT1, GRAMD1C, CCDC102B, ZRANB3, TBC1D8B, SAMD14, RUNX3, IFT80, GPSM1, ZNF90, PLEC, FAM227B, EFCAB7,
ACOT13, AGBL2, ZFP14, ZNF91, GLMN, NLGN1, PHKB, STX7, SLF1, CLCN2, HARS2, CBX1, MIPOL1, LYRM7, RAVER2, CRLS1, KLK1, SIK3, VPS36, BPIFB1, MTF2, ACRBP, TRMT13, GPBP1, GJB4,
CYP2B6, COA1, CWC15, SLC30A8, ITSN2, ANKRD26, OR51A2, OCM2, FIGNL1, C14orf180, MATN4, WWP2, FOXA3, GDF11, CETN3, ZNF257, ZNF253, MTAP, TMCO1, NFASC, PCMTD2, ABCA5, SCP2, C18orf54, CCNL1,
CYP7B1, OPHN1, PRKRIP1, C20orf96, ATP8A2, DDX55, HAPLN2, TFCP2L1, PWWP2A, NOS2, S100PBP, OR12D3, FAM199X, GMNN, ZNF443, CWF19L2, ALG10B, LY9, GOLM2, RTN4IP1, CPNE8, SERINC1, CCR6, GPR180, OSBPL5,
ZNF184, BUB3, TMLHE, ZCWPW2, RASGRP2, SRSF1, AKR1A1, OR6C74, TOM1, MOSPD2, B4GALT6, KIAA1549, PSG11, SPICE1, NUP42, PCBP4, TICAM2, ZMYM4, LIN9, UEVLD, GNG11, LNX1, RAD54B, XPNPEP3, HDAC8,
TTC33, INPP5A, ADAMTS12, BLOC1S5, LGALS16, SNAP91, TNR, ALG6, HIBCH, KIAA0930, RTP2, MID2, NUP43, SMARCAD1, UVSSA, BIVM, RNF128, STAM2, SASS6, LRRK1, RPF2, ZNF92, ATRX, NARS2, USP33,
ADORA1, ZNF776, POLK, PSG7, SLC25A45, MPP2, RALGDS, TCEA3, MSTO1, NRAS, ZNF30, CBR4, ZNF738, CPOX, FRA10AC1, GPRC5C, ZNF431, CASP12, C4orf46, LIG1, MDC1, PHF6, BTN3A1, EPHB6, GCSAM,
HLX, CXorf38, PHF11, RBM12B, MPHOSPH9, CLU, KLF15, SEC24D, MMP13, EXOC7, VPS45, CASD1, THUMPD1, TAS2R41, NHLRC3, NSUN6, CEP78, RUNX1, FZD6, AGK, CFAP410, ZDHHC6, HERC4, A1BG, NSUN3,
DEAF1, EMC2, ORC4, MYBPHL, MRPS31, CEP250, SNX5, NAALADL1, HELZ, RIDA, ZNF83, AKAP4, YIPF4, SESN3, KLHL33, CBX5, ITGAD, CCDC90B, CSF1R, CEP97, TMEM68, HBP1, CCSER1, S100Z, BTBD8,
XRCC6, CHIC1, ZNF527, CTDSPL2, BTN3A2, HAUS6, TBCE, SPATA31G1, EIF4E3, ZMAT3, LSM5, ZBTB25, ZNF638, TRUB1, PPP1R3F, ANAPC4, CREBL2, DIP2A, GRIK3, MAG, ZNF100, MLLT3, DBP, RMND1, BMI1,
RBM41, FBLN7, ABLIM1, MTMR8, NUDT18, ERLIN2, SENP7, PRIMPOL, KCNAB1, TDRD3, CLEC12A, ATG12, SMAD7, TNFRSF10B, STAU2, ATP13A5, NHSL2, R3HCC1L, MAGEA12, SCLT1, POLR2H, OR10A7, LRRC45, CCDC7, SIRT5,
CCDC152, PPIL3, CEP57L1, PTK6, SHISA5, ERI2, SUPT5H, NUCB2, IFT74, PALS1, TFB1M, ARHGAP10, SYNGR2, SELENOP, KLHDC1, CEP57, PIBF1, SIPA1, OR4N5, KLF5, ICE2, ZNF875, NREP, TTC13, ZMYM6,
KDM1B, METTL21A, CTPS1, APOC1, MLXIP, DNAJC14, ZNF248, CCDC39, PUS7L, PRB1, PUS10, MAGEC1, MAP7D2, MRO, MOV10, SAXO1, RSPH4A, YEATS2, TRDMT1, ITGA11, TBL1XR1, HTR7, RPP30, EXOC6, KCTD18,
C5AR2, OR6C75, DCPH1, NTM, PRM2, ABCB5, ARL15, TCHP, B3GALT4, NDUFA13, HROB, FAH, ORC2, SPTB, GBP4, TMEM267, TTC9C, C10orf88, ZNF138, POFUT3, CREBZF, SERPINE1, CRYZL1, RCHY1, MLEC,
RPE, CNR1, FAM13A, CWF19L1, TAF6, NUB1, NPHP3, MCTP2, SCART1, MTBP, SIKE1, CSNK1G3, MINDY1, ARFIP1, CYP2D7, CYP19A1, PCMTD1, ARL6IP1, PREPL, DNASE2B, IKBKE, CEP131, IL24, TLE4, PNPLA7,
ZFP69, DPY19L4, IL11RA, SH3GL1, ZNF761, RPL8, SLC67A1-AS, CREB5, BBS9, MSL2, NSD3, MYLK, CCDC15, ODR4, SUPT20H, RAB28, CD80, SRPK2, NUCKS1, ZNF442, SH3RF2, SNAPC3, PPP2R1B, ZNF587, TBC1D19,
ZNF600, MARCHF7

Transcription factor: ZNF680 (zinc finger protein 680)
